# Etv6 (ets variant 6) (part 2 of 4)

Organism: Mus musculus
Source: TFLink, small- and large-scale evidence

Targets, continued:
Efna4, Efna5, Efnb2, Efr3a, Eftud2, Egf, Egfl7, Egflam, Egln1, Egln2, Egln3, Egr1, Egr2, Egr3, Egr4, Ehbp1, Ehbp1l1, Ehd1, Ehd2, Ehd3, Ehd4, Ehhadh, Ehmt1, Ehmt2, Ei24,
Eid1, Eid2, Eid2b, Eif1, Eif1a, Eif1ad, Eif1ax, Eif1b, Eif2a, Eif2ak1, Eif2ak2, Eif2ak3, Eif2ak4, Eif2b1, Eif2b2, Eif2b3, Eif2b4, Eif2b5, Eif2d, Eif2s1, Eif2s2, Eif2s3x, Eif2s3y, Eif3a, Eif3b,
Eif3c, Eif3d, Eif3e, Eif3f, Eif3g, Eif3h, Eif3i, Eif3j1, Eif3j2, Eif3k, Eif3l, Eif3m, Eif4a1, Eif4a2, Eif4a3, Eif4b, Eif4e, Eif4e2, Eif4e3, Eif4ebp1, Eif4ebp2, Eif4ebp3, Eif4enif1, Eif4g1, Eif4g2,
Eif4g3, Eif4h, Eif5, Eif5a, Eif5a2, Eif5b, Eif6, Eipr1, Elac1, Elac2, Elapor1, Elapor2, Elavl1, Elavl2, Elf1, Elf2, Elf4, Elfn1, Elfn2, Elk1, Elk3, Elk4, Ell, Ell2, Ell3,
Elmo1, Elmo2, Elmo3, Elmod2, Elmod3, Eloa, Elob, Eloc, Elof1, Elovl1, Elovl2, Elovl4, Elovl5, Elovl6, Elovl7, Elp1, Elp2, Elp3, Elp4, Elp5, Elp6, Emb, Emc1, Emc10, Emc2,
Emc3, Emc4, Emc6, Emc7, Emc8, Emc9, Emd, Eme1, Eme2, Emg1, Emid1, Emilin1, Eml1, Eml2, Eml3, Eml4, Eml5, Eml6, Emsy, Emx2, En2, Enah, Enc1, Endog, Endou,
Endov, Eng, Engase, Enho, Enkd1, Enkur, Eno1, Eno2, Eno3, Enoph1, Enpp4, Enpp5, Enpp6, Ensa, Entpd1, Entpd5, Entpd6, Entpd7, Entr1, Entrep1, Entrep2, Entrep3, Eny2, Eogt, Eomes,
Ep300, Ep400, Epb41, Epb41l1, Epb41l2, Epb41l3, Epb41l4a, Epb41l4b, Epb41l5, Epc1, Epc2, Epdr1, Epg5, Epha1, Epha10, Epha2, Epha7, Epha8, Ephb2, Ephb3, Ephb4, Ephb6, Ephx1, Epm2a, Epm2aip1,
Epn1, Epn2, Epn3, Epo, Epop, Epor, Eprs1, Eps15, Eps15l1, Eps8, Eps8l2, Eral1, Erap1, Erbb3, Erbb4, Erbin, Erc1, Ercc1, Ercc2, Ercc3, Ercc4, Ercc5, Ercc6, Ercc6l, Ercc6l2,
Ercc8, Ereg, Erfe, Erg, Erg28, Ergic1, Ergic2, Ergic3, Erh, Eri1, Eri2, Eri3, Erich1, Erich2, Erich6b, Erlec1, Erlin1, Erlin2, Ermp1, Ern1, Ero1a, Erp29, Erp44, Errfi1, Esam,
Esco1, Esco2, Esd, Esf1, Espl1, Espn, Esr1, Esrp2, Esrra, Esrrb, Esrrg, Ess2, Esyt1, Esyt2, Etaa1, Etf1, Etfa, Etfb, Etfbkmt, Etfdh, Etfrf1, Ethe1, Etl4, Etnk1, Etnk2,
Ets1, Ets2, Etv3, Etv4, Etv5, Etv6, Eva1c, Evc2, Evi2b, Evi5, Evi5l, Evl, Evpl, Ewsr1, Exd1, Exd2, Exo1, Exo5, Exoc1, Exoc2, Exoc3, Exoc3l2, Exoc4, Exoc5, Exoc6,
Exoc6b, Exoc7, Exoc8, Exog, Exosc1, Exosc10, Exosc2, Exosc3, Exosc4, Exosc5, Exosc7, Exosc8, Exosc9, Ext1, Ext2, Extl1, Extl2, Extl3, Eya1, Eya2, Eya3, Ezh1, Ezh2, Ezr, F11r,
F2r, F2rl1, F2rl3, F8, F8a, Faah, Faap100, Faap20, Faap24, Fabp5, Fadd, Fads1, Fads2, Fads6, Faf1, Faf2, Fahd1, Fahd2a, Faim, Fam107b, Fam110a, Fam110b, Fam111a, Fam114a1, Fam114a2,
Fam117a, Fam117b, Fam120a, Fam120b, Fam120c, Fam124b, Fam131a, Fam133b, Fam13a, Fam13b, Fam13c, Fam149b, Fam151b, Fam161a, Fam161b, Fam162a, Fam162b, Fam163a, Fam167b, Fam168a, Fam168b, Fam169a, Fam169b, Fam171a1, Fam171a2,
Fam171b, Fam174a, Fam174c, Fam178b, Fam180a, Fam181b, Fam184a, Fam187b, Fam193a, Fam193b, Fam199x, Fam204a, Fam209, Fam20b, Fam216a, Fam219a, Fam219b, Fam220a, Fam221a, Fam221b, Fam222a, Fam222b, Fam227a, Fam227b, Fam228a,
Fam229b, Fam234a, Fam234b, Fam241a, Fam241b, Fam32a, Fam3a, Fam3c, Fam43a, Fam50a, Fam53a, Fam53b, Fam53c, Fam72a, Fam76a, Fam76b, Fam78a, Fam78b, Fam89a, Fam89b, Fam8a1, Fam90a1b, Fam91a1, Fam98a, Fam98b,
Fam98c, Fan1, Fanca, Fancb, Fancc, Fancd2, Fance, Fancf, Fancg, Fanci, Fancl, Fancm, Fank1, Fap, Far1, Farp2, Fars2, Farsa, Farsb, Fas, Fasn, Fastk, Fastkd1, Fastkd2, Fastkd3,
Fastkd5, Fat1, Fau, Faxc, Fbf1, Fbh1, Fbl, Fbln1, Fbln5, Fbn1, Fbp1, Fbrs, Fbrsl1, Fbxl12, Fbxl13, Fbxl14, Fbxl16, Fbxl17, Fbxl18, Fbxl19, Fbxl2, Fbxl20, Fbxl21, Fbxl3, Fbxl4,
Fbxl5, Fbxl6, Fbxl7, Fbxl8, Fbxl9, Fbxo10, Fbxo11, Fbxo2, Fbxo21, Fbxo22, Fbxo24, Fbxo25, Fbxo27, Fbxo28, Fbxo3, Fbxo30, Fbxo31, Fbxo32, Fbxo33, Fbxo34, Fbxo36, Fbxo38, Fbxo39, Fbxo4, Fbxo42,
Fbxo43, Fbxo44, Fbxo45, Fbxo46, Fbxo47, Fbxo48, Fbxo5, Fbxo6, Fbxo7, Fbxo8, Fbxo9, Fbxw11, Fbxw17, Fbxw2, Fbxw4, Fbxw5, Fbxw7, Fbxw8, Fbxw9, Fcer1g, Fcf1, Fcho1, Fcho2, Fchsd1, Fchsd2,
Fcmr, Fcna, Fcor, Fcsk, Fdft1, Fdps, Fdx1, Fdx2, Fdxacb1, Fdxr, Fech, Fem1a, Fem1b, Fem1c, Fen1, Fer1l4, Fer1l5, Ferry3, Fes, Fev, Fez1, Fez2, Ffar4, Fgd1, Fgd2,
Fgd3, Fgd6, Fgf1, Fgf10, Fgf11, Fgf15, Fgf18, Fgf20, Fgf22, Fgf3, Fgf6, Fgf9, Fgfr1, Fgfr1op2, Fgfr2, Fgfr3, Fgfrl1, Fggy, Fgr, Fh1, Fhad1, Fhdc1, Fhip1b, Fhip2a, Fhip2b,
Fhit, Fhl1, Fhl2, Fhl3, Fhl4, Fhod1, Fibp, Ficd, Fignl1, Fignl2, Filip1l, Fimp1, Fip1l1, Fis1, Fitm2, Fiz1, Fkbp10, Fkbp11, Fkbp14, Fkbp15, Fkbp1a, Fkbp1b, Fkbp2, Fkbp3, Fkbp4,
Fkbp5, Fkbp6, Fkbp7, Fkbp8, Fkbpl, Fkrp, Fktn, Flad1, Flcn, Fli1, Flii, Flna, Flnb, Flot1, Flot2, Flrt1, Flrt3, Flt3, Flt3l, Flvcr1, Flywch1, Flywch2, Fmc1, Fmn1, Fmn2,
Fmnl1, Fmnl3, Fmo5, Fmr1, Fn1, Fn3k, Fn3krp, Fnbp1, Fnbp1l, Fnbp4, Fndc1, Fndc10, Fndc11, Fndc3a, Fndc3b, Fndc4, Fndc5, Fnip1, Fnip2, Fnta, Fntb, Focad, Fos, Fosb, Fosl1,
Fosl2, Foxa1, Foxa3, Foxc1, Foxd2, Foxf1, Foxi3, Foxj1, Foxj2, Foxj3, Foxk1, Foxk2, Foxm1, Foxn2, Foxn4, Foxo1, Foxo3, Foxo4, Foxo6, Foxp1, Foxp4, Foxr1, Foxred1, Foxred2, Foxs1,
Fpgs, Fpgt, Fra10ac1, Fras1, Frat1, Frat2, Frg1, Frg2f1, Frmd4a, Frmd4b, Frmd5, Frmd6, Frmd8, Frmpd1, Frs2, Frs3, Fry, Fryl, Frzb, Fscn1, Fsd1, Fsip2, Fst, Fstl3, Fstl5,
Ftcd, Fth1, Ftl1, Fto, Ftsj1, Ftsj3, Fubp1, Fubp3, Fuca1, Fuca2, Fundc1, Fundc2, Fuom, Furin, Fus, Fut7, Fut8, Fut9, Fuz, Fxr1, Fxr2, Fxyd5, Fyco1, Fyn, Fyttd1,
Fzd1, Fzd3, Fzd4, Fzd5, Fzd7, Fzd9, Fzr1, G2e3, G3bp1, G3bp2, G430095P16Rik, G6pc1, G6pc3, G6pdx, Gaa, Gab1, Gab2, Gab3, Gabarap, Gabarapl2, Gabbr1, Gabpa, Gabpb1, Gabpb2, Gabra1,
Gabra4, Gabrb1, Gabrb3, Gad2, Gadd45b, Gadd45g, Gak, Gal3st1, Gale, Galk1, Galk2, Galns, Galnt1, Galnt10, Galnt11, Galnt16, Galnt2, Galnt3, Galnt4, Galnt6, Galnt7, Galnt9, Galp, Galr2, Galr3,
Galt, Gamt, Gan, Ganab, Ganc, Gapdh, Gapvd1, Gar1, Garem1, Garin5a, Garnl3, Garre1, Gars1, Gart, Gas2, Gas2l1, Gas2l3, Gas7, Gata1, Gata2, Gata3, Gata3un, Gata5, Gatad1, Gatad2a,
Gatad2b, Gatb, Gatc, Gatd1, Gatd3a, Gba1, Gba2, Gbe1, Gbf1, Gbp4, Gbp5, Gbp6, Gbp7, Gbp8, Gbp9, Gca, Gcat, Gcc1, Gcc2, Gcdh, Gcfc2, Gcgr, Gch1, Gchfr, Gck,
Gclc, Gclm, Gcn1, Gcnt1, Gcnt2, Gdap1, Gdap2, Gde1, Gdf10, Gdf6, Gdf9, Gdi1, Gdi2, Gdpd1, Gdpd5, Gdpgp1, Gem, Gemin2, Gemin4, Gemin5, Gemin6, Gemin7, Gemin8, Gen1, Get1,
Get3, Get4, Gfap, Gfer, Gfi1b, Gfm1, Gfm2, Gfod1, Gfod2, Gfpt1, Gfra3, Gfus, Gga1, Gga2, Gga3, Ggact, Ggct, Ggcx, Ggh, Ggn, Ggnbp1, Ggnbp2, Ggps1, Ggt1, Ggt5,
Ggt7, Ggta1, Ghdc, Ghitm, Ghr, Gid4, Gid8, Gigyf2, Gimap1, Gimap5, Gimap6, Gimap9, Gin1, Ginm1, Gins1, Gins2, Gins3, Gins4, Gipc1, Gipc2, Gipc3, Git1, Git2, Gja3, Gjb6,
Gjc1, Gk, Gk5, Gla, Glb1, Glb1l, Glb1l2, Glcci1, Glce, Gle1, Glg1, Gli2, Gli3, Glipr2, Glis2, Glis3, Glmn, Glod4, Glp1r, Glra1, Glrx2, Glrx3, Glrx5, Gls, Gls2,
Glt1d1, Glt6d2, Glt8d1, Glt8d2, Gltp, Glud1, Glul, Glyr1, Gm10190, Gm10295, Gm10300, Gm10308, Gm10382, Gm10384, Gm10392, Gm10406, Gm10447, Gm10549, Gm10644, Gm10699, Gm10715, Gm10717, Gm10718, Gm10719, Gm10720,
Gm10721, Gm10722, Gm10762, Gm10778, Gm10801, Gm10840, Gm10941, Gm11168, Gm11175, Gm11733, Gm11992, Gm12258, Gm12830, Gm13090, Gm13889, Gm14190, Gm15217, Gm16253, Gm17387, Gm17402, Gm17535, Gm19426, Gm19684, Gm20390, Gm20422,
Gm20431, Gm20441, Gm20449, Gm20458, Gm20479, Gm20503, Gm20517, Gm20518, Gm20521, Gm20532, Gm20661, Gm20695, Gm20696, Gm20708, Gm20715, Gm21738, Gm21974, Gm21981, Gm21985, Gm21992, Gm2237, Gm266, Gm26620, Gm26920, Gm26938,
Gm26965, Gm27021, Gm27029, Gm28036, Gm28042, Gm28043, Gm28044, Gm28047, Gm28051, Gm28308, Gm28374, Gm28539, Gm28778, Gm29394, Gm29427, Gm29609, Gm2974, Gm2a, Gm3164, Gm3252, Gm3336, Gm3411, Gm3604, Gm3625, Gm3646,
Gm3667, Gm37388, Gm37988, Gm42421, Gm42688, Gm42878, Gm43302, Gm43552, Gm43720, Gm43738, Gm44503, Gm4707, Gm49342, Gm49486, Gm5113, Gm5134, Gm5148, Gm527, Gm5447, Gm5464, Gm5468, Gm5475, Gm5617, Gm6034, Gm6658,
Gm7008, Gm7276, Gm8113, Gm826, Gm8369, Gm9776, Gm9837, Gm9903, Gm9918, Gm9922, Gm9925, Gm9945, Gm9949, Gm9958, Gm9978, Gmcl1, Gmds, Gmeb1, Gmeb2, Gmfb, Gmfg, Gmip, Gmnn, Gmppa, Gmppb,
Gmpr2, Gmps, Gna11, Gna13, Gna15, Gnai2, Gnai3, Gnal, Gnao1, Gnaq, Gnas, Gnat1, Gnaz, Gnb1, Gnb1l, Gnb2, Gnb3, Gnb4, Gne, Gng10, Gng11, Gng12, Gng14, Gng2, Gng4,
Gng5, Gng7, Gngt2, Gnl1, Gnl2, Gnl3, Gnl3l, Gnpat, Gnpda1, Gnpda2, Gnpnat1, Gnptab, Gnptg, Gns, Golga1, Golga2, Golga3, Golga4, Golga5, Golga7, Golgb1, Golim4, Golm1, Golm2, Golph3,
Golt1b, Gon4l, Gon7, Gopc, Gorab, Gorasp1, Gorasp2, Gosr1, Gosr2, Got1, Gp1ba, Gp1bb, Gp9, Gpa33, Gpaa1, Gpalpp1, Gpam, Gpank1, Gpat2, Gpat3, Gpat4, Gpatch1, Gpatch11, Gpatch2, Gpatch2l,
Gpatch3, Gpatch4, Gpatch8, Gpbp1, Gpbp1l1, Gpc1, Gpc2, Gpc3, Gpc4, Gpc5, Gpcpd1, Gpd1l, Gpd2, Gphn, Gphr, Gpi1, Gpkow, Gpld1, Gpn1, Gpn2, Gpn3, Gpr107, Gpr108, Gpr132, Gpr137,
Gpr137c, Gpr143, Gpr146, Gpr153, Gpr155, Gpr161, Gpr162, Gpr171, Gpr176, Gpr18, Gpr180, Gpr183, Gpr19, Gpr20, Gpr27, Gpr3, Gpr35, Gpr37, Gpr37l1, Gpr39, Gpr45, Gpr63, Gpr65, Gpr68, Gpr83,
Gpr85, Gprasp1, Gprasp3, Gprc5c, Gprin1, Gprin3, Gps1, Gps2, Gpsm1, Gpsm2, Gpsm3, Gpt, Gpx1, Gpx4, Gramd1a, Gramd1b, Gramd2a, Gramd2b, Gramd4, Grap, Grap2, Grb2, Grcc10, Greb1, Greb1l,
Grem1, Grem2, Grhl1, Grhl2, Grhpr, Gria2, Gria4, Grid2, Grid2ip, Grik3, Grik5, Grin1, Grin2a, Grin2b, Grin3b, Grina, Grip2, Gripap1, Grk2, Grk4, Grk5, Grk6, Grm2, Grm3, Grm8,
Grn, Grpel1, Grpel2, Grsf1, Grwd1, Gsap, Gsdmd, Gsdme, Gse1, Gsg1l, Gsk3a, Gsk3b, Gskip, Gsn, Gspt1, Gsr, Gss, Gstcd, Gstm1, Gstm4, Gstm5, Gsto1, Gsto2, Gstp1, Gstp3,
Gstt3, Gstz1, Gtf2a1, Gtf2a2, Gtf2b, Gtf2e1, Gtf2e2, Gtf2f1, Gtf2f2, Gtf2h1, Gtf2h2, Gtf2h3, Gtf2h4, Gtf2h5, Gtf2i, Gtf2ird1, Gtf2ird2, Gtf3a, Gtf3c1, Gtf3c2, Gtf3c3, Gtf3c4, Gtf3c5, Gtf3c6, Gtpbp1,
Gtpbp10, Gtpbp2, Gtpbp3, Gtpbp4, Gtpbp6, Gtse1, Gtsf1, Guca2b, Gucd1, Gucy1a2, Guf1, Guk1, Gulp1, Gusb, Gxylt1, Gxylt2, Gyg1, Gypc, Gys1, Gzf1, H13, H1f1, H1f10, H1f2, H1f3,
H1f4, H1f5, H2-D1, H2-DMb2, H2-K1, H2-Oa, H2-Ob, H2-Q1, H2-Q10, H2-Q2, H2-Q4, H2-Q6, H2-T24, H2-T3, H2ac1, H2ac10, H2ac11, H2ac12, H2ac13, H2ac15, H2ac18, H2ac20, H2ac21, H2ac22, H2ac23,
H2ac25, H2ac4, H2ac6, H2ac7, H2ac8, H2aj, H2ax, H2az1, H2az2, H2bc1, H2bc12, H2bc14, H2bc18, H2bc21, H2bc22, H2bc27, H2bc3, H2bc4, H2bc7, H2bc9, H3-3a, H3c1, H3c2, H4c1, H6pd,
Haao, Habp4, Hacd1, Hacd2, Hacd3, Hace1, Hacl1, Hacl2, Hadh, Hadha, Hadhb, Hagh, Haghl, Hap1, Hapln1, Hapln2, Hapln4, Harbi1, Hars1, Hars2, Haspin, Hat1, Haus1, Haus2, Haus3,
Haus4, Haus5, Haus6, Haus7, Haus8, Hax1, Hbp1, Hbq1b, Hbs1l, Hccs, Hcfc1, Hcfc1r1, Hcfc2, Hcls1, Hcn1, Hcn2, Hcn3, Hcrtr1, Hcst, Hdac1, Hdac10, Hdac11, Hdac4, Hdac5, Hdac6,
Hdac7, Hddc2, Hddc3, Hdgf, Hdgfl2, Hdhd2, Hdhd3, Hdhd5, Hdlbp, Hdx, Heatr1, Heatr3, Heatr5a, Heatr5b, Heatr6, Hebp1, Heca, Hectd1, Hectd2, Hectd3, Hectd4, Hecw2, Heg1, Helb, Hells,
Helq, Helz, Helz2, Hemgn, Hemk1, Hemk2, Hepacam2, Herc1, Herc2, Herc3, Herc4, Herc6, Herpud1, Herpud2, Hes1, Hes2, Hes6, Hexa, Hexb, Hexd, Hexim1, Hexim2, Heyl, Hfe, Hfm1,
Hgfac, Hgh1, Hgs, Hgsnat, Hhat, Hhatl, Hhex, Hhip, Hibadh, Hibch, Hic1, Hic2, Hid1, Hif1an, Hif3a, Higd1a, Higd2a, Hikeshi, Hilpda, Hinfp, Hint1, Hint2, Hint3, Hip1, Hip1r,
Hipk1, Hipk2, Hipk3, Hira, Hirip3, Hist1h2ap, Hivep1, Hivep2, Hivep3, Hjurp, Hk1, Hk2, Hkdc1, Hlcs, Hlf, Hltf, Hlx, Hmbox1, Hmbs, Hmces, Hmcn1, Hmg20a, Hmg20b, Hmga1, Hmga2,
Hmgb1, Hmgb2, Hmgb3, Hmgcl, Hmgcr, Hmgcs1, Hmgn1, Hmgn2, Hmgn5, Hmgxb3, Hmgxb4, Hmmr, Hmox1, Hmox2, Hmx1, Hnf1a, Hnf4a, Hnrnpa0, Hnrnpa1, Hnrnpa2b1, Hnrnpa3, Hnrnpab, Hnrnpc, Hnrnpd, Hnrnpdl,
Hnrnpf, Hnrnph1, Hnrnph2, Hnrnph3, Hnrnpk, Hnrnpl, Hnrnpll, Hnrnpm, Hnrnpr, Hnrnpu, Hnrnpul1, Hnrnpul2, Homer1, Homer2, Homer3, Homez, Hook1, Hook2, Hook3, Hormad1, Hoxa1, Hoxa10, Hoxa2, Hoxa3, Hoxa4,
Hoxa5, Hoxa7, Hoxb5, Hoxb9, Hoxc6, Hoxc8, Hoxd10, Hoxd8, Hp1bp3, Hpca, Hpcal1, Hpdl, Hpf1, Hpgd, Hpn, Hprt1, Hps1, Hps3, Hps4, Hps5, Hps6, Hpse, Hr, Hras, Hrct1,
Hrh1, Hrh3, Hs1bp3, Hs2st1, Hs3st3a1, Hs3st5, Hs3st6, Hs6st1, Hsbp1, Hscb, Hsd11b1, Hsd17b1, Hsd17b10, Hsd17b11, Hsd17b12, Hsd17b14, Hsd17b2, Hsd17b4, Hsd17b7, Hsd17b8, Hsd3b7, Hsdl1, Hsdl2, Hsf1, Hsf2,
Hsf2bp, Hsf5, Hsp90aa1, Hsp90ab1, Hsp90b1, Hspa12b, Hspa13, Hspa14, Hspa1b, Hspa2, Hspa4, Hspa4l, Hspa5, Hspa8, Hspa9, Hspb2, Hspb6, Hspb9, Hspbap1, Hspbp1, Hspd1, Hspe1, Hspg2, Hsph1, Htatip2,
Htatsf1, Htr1f, Htr3b, Htra1, Htra2, Htra3, Hunk, Hus1, Huwe1, Hvcn1, Hyal2, Hyal3, Hycc1, Hycc2, Hydin, Hyi, Hykk, Hyls1, Hyou1, Hypk, Iah1, Iars1, Iars2, Iba57, Ica1,
Ica1l, Icam1, Icam2, Icam4, Icam5, Ice1, Ice2, Icmt, Id2, Id3, Idh1, Idh2, Idh3a, Idh3b, Idh3g, Idi1, Idnk, Ido1, Ids, Idua, Ier2, Ier3, Ier3ip1, Ier5, Ier5l,
Iffo1, Iffo2, Ifi209, Ifi35, Ifi47, Ifih1, Ifitm2, Ifitm3, Ifnar1, Ifngr1, Ifrd1, Ifrd2, Ift122, Ift140, Ift172, Ift20, Ift22, Ift25, Ift27, Ift38, Ift46, Ift52, Ift54, Ift56, Ift57,
Ift70a2, Ift70b, Ift74, Ift80, Ift81, Ift88, Iftap, Igbp1, Igf1r, Igf2bp1, Igf2bp3, Igf2r, Igfals, Igfbp2, Igfbp3, Igfbp4, Igfbp7, Igfn1, Ighm, Ighmbp2, Ighv1-84, Igsf11, Igsf3, Igsf8, Igsf9,
Ihh, Ik, Ikbip, Ikbkb, Ikbke, Ikbkg, Ikzf2, Ikzf3, Ikzf4, Ikzf5, Il10ra, Il10rb, Il11, Il11ra1, Il12a, Il12rb1, Il12rb2, Il13ra2, Il15ra, Il16, Il17a, Il17b, Il17d, Il17f, Il17ra,
Il17rb, Il17rd, Il18r1, Il18rap, Il1r2, Il1rap, Il2, Il20ra, Il21, Il21r, Il22ra1, Il23r, Il27ra, Il2ra, Il2rb, Il2rg, Il3ra, Il4i1, Il4ra, Il6, Il6ra, Il6st, Il7, Il7r, Ilf2,
Ilf3, Ilk, Ilkap, Ilrun, Immp1l, Immp2l, Immt, Imp3, Imp4, Impa1, Impa2, Impact, Impdh1, Impdh2, Inafm1, Inafm2, Inava, Inca1, Incenp, Inf2, Ing1, Ing2, Ing3, Ing4, Ing5,
Inha, Inhbb, Inhbe, Inhca, Inip, Inka1, Inka2, Ino80, Ino80b, Ino80c, Ino80d, Ino80e, Inpp1, Inpp4a, Inpp4b, Inpp5a, Inpp5b, Inpp5e, Inpp5f, Inpp5j, Inpp5k, Inppl1, Insc, Insig1, Insig2,
Insl3, Insl6, Insm1, Insr, Ints1, Ints10, Ints11, Ints12, Ints13, Ints14, Ints2, Ints3, Ints4, Ints5, Ints6, Ints6l, Ints7, Ints8, Ints9, Intu, Invs, Ip6k1, Ip6k2, Ipmk, Ipo11,
Ipo13, Ipo4, Ipo5, Ipo7, Ipo8, Ipo9, Ipp, Ippk, Iqank1, Iqcb1, Iqcc, Iqce, Iqcf3, Iqcg, Iqch, Iqck, Iqgap1, Iqgap2, Iqgap3, Iqsec1, Iqsec3, Irag1, Irag2, Irak1, Irak2,
Irak3, Irak4, Ireb2, Irf1, Irf2, Irf2bp1, Irf2bp2, Irf2bpl, Irf3, Irf4, Irf5, Irf6, Irf8, Irf9, Irgm1, Irgm2, Irgq, Irs2, Irx2, Isca1, Isca2, Iscu, Isg20, Isg20l2, Isl1,
Isl2, Islr, Ism1, Isoc1, Isoc2a, Isoc2b, Ist1, Isy1, Itch, Itfg1, Itfg2, Itga2, Itga2b, Itga4, Itga6, Itga8, Itgal, Itgav, Itgb1, Itgb1bp1, Itgb2, Itgb3, Itgb3bp, Itgb4, Itgb5,
Itgb7, Itgbl1, Itih2, Itih5, Itk, Itln1, Itm2b, Itm2c, Itpa, Itpk1, Itpka, Itpkb, Itpkc, Itpr1, Itpr2, Itpr3, Itprid2, Itprip, Itpripl1, Itpripl2, Itsn1, Itsn2, Ivd, Ivns1abp, Iws1,
Izumo1, Izumo2, Izumo4, Jade1, Jade2, Jade3, Jag1, Jagn1, Jak1, Jak2, Jak3, Jarid2, Jazf1, Jcad, Jmjd1c, Jmjd4, Jmjd6, Jmjd7, Jmjd8, Jmy, Josd1, Josd2, Jph1, Jpt1, Jpt2,
Jrk, Jrkl, Jtb, Jun, Junb, Jup, Kalrn, Kank1, Kank2, Kank4, Kansl1, Kansl1l, Kansl2, Kansl3, Kantr, Kars1, Kat14, Kat2a, Kat2b, Kat5, Kat6a, Kat6b, Kat7, Kat8, Katna1,
Katnal1, Katnb1, Katnbl1, Katnip, Kazald1, Kazn, Kbtbd11, Kbtbd12, Kbtbd2, Kbtbd3, Kbtbd4, Kbtbd6, Kbtbd7, Kbtbd8, Kcmf1, Kcna2, Kcna3, Kcna4, Kcna6, Kcnab1, Kcnab2, Kcnb1, Kcnb2, Kcnc1, Kcnc3,
Kcnc4, Kcnd1, Kcnd2, Kcnd3, Kcne1, Kcng2, Kcng3, Kcnh1, Kcnh2, Kcnh3, Kcnh4, Kcnh6, Kcnh8, Kcnip1, Kcnip3, Kcnj10, Kcnj12, Kcnj4, Kcnj8, Kcnk12, Kcnk15, Kcnk16, Kcnk2, Kcnk3, Kcnk6,
Kcnmb4, Kcnn2, Kcnn4, Kcnq1, Kcnq2, Kcnq5, Kcnt1, Kcp, Kctd1, Kctd10, Kctd12, Kctd13, Kctd14, Kctd15, Kctd17, Kctd18, Kctd19, Kctd2, Kctd20, Kctd3, Kctd5, Kctd6, Kctd9, Kdelr1, Kdelr2,
Kdg4, Kdm1a, Kdm1b, Kdm2b, Kdm3a, Kdm3b, Kdm4a, Kdm4b, Kdm4c, Kdm4d, Kdm5a, Kdm5b, Kdm5c, Kdm6a, Kdm7a, Kdm8, Kdsr, Keap1, Khdc4, Khdrbs1, Khdrbs2, Khk, Khnyn, Khsrp, Kiaa0100,
Kiaa0895, Kiaa1522, Kidins220, Kif11, Kif13a, Kif13b, Kif14, Kif15, Kif16b, Kif17, Kif18a, Kif18b, Kif1a, Kif1b, Kif1c, Kif20a, Kif20b, Kif21b, Kif22, Kif23, Kif24, Kif26a, Kif26b, Kif2a, Kif2c,
Kif3a, Kif3b, Kif3c, Kif5b, Kif7, Kif9, Kifbp, Kifc1, Kifc2, Kifc3, Kifc5b, Kin, Kirrel2, Kiss1r, Kit, Kitl, Kiz, Klc1, Klc2, Klc3, Klc4, Klf10, Klf11, Klf13, Klf16,
Klf2, Klf3, Klf7, Klf9, Klhdc1, Klhdc10, Klhdc2, Klhdc3, Klhdc4, Klhdc8a, Klhdc8b, Klhl10, Klhl11, Klhl12, Klhl15, Klhl17, Klhl18, Klhl2, Klhl20, Klhl22, Klhl24, Klhl25, Klhl26, Klhl28, Klhl3,
Klhl32, Klhl35, Klhl36, Klhl38, Klhl42, Klhl6, Klhl7, Klhl8, Klk8, Klrg2, Kmt2a, Kmt2b, Kmt2d, Kmt2e, Kmt5a, Kmt5b, Kmt5c, Kng2, Knop1, Knstrn, Kntc1, Kpna1, Kpna2, Kpna3, Kpna4,
Kpna6, Kpnb1, Kptn, Krabd3, Kras, Krcc1, Kremen1, Kri1, Krit1, Krr1, Krt13, Krt33a, Krt7, Krt72, Krt80, Krtap10-29, Krtap10-34, Krtap12-20, Krtap9-5, Krtcap2, Krtcap3, Ksr1, Kti12, Ktn1, Kxd1,
Kyat1, Kyat3, L1cam, L2hgdh, L3hypdh, L3mbtl1, L3mbtl2, L3mbtl3, L3mbtl4, Lacc1, Lactb2, Lad1, Lag3, Lage3, Lama1, Lama5, Lamb2, Lamb3, Lamc1, Lamc2, Lamc3, Lamp1, Lamp2, Lamp5, Lamtor1,
Lamtor2, Lamtor3, Lamtor4, Lamtor5, Lancl1, Lancl2, Lancl3, Lap3, Laptm4a, Laptm4b, Laptm5, Large1, Large2, Larp1, Larp1b, Larp4, Larp4b, Larp7, Lars1, Lars2, Las1l, Lasp1, Lat, Lat2, Lats1,
Lats2, Lax1, Layn, Lbh, Lbhd1, Lbhd2, Lbp, Lbr, Lbx1, Lca5, Lca5l, Lcat, Lck, Lclat1, Lcmt1, Lcmt2, Lcn5, Lcor, Lcorl, Lcp2, Lctl, Ldah, Ldb1, Ldb3, Ldha,
Ldhal6b, Ldlr, Ldlrad3, Ldlrad4, Ldlrap1, Lef1, Lefty2, Lekr1, Lemd1, Lemd2, Lemd3, Lenep, Leng8, Leo1, Lep, Lepr, Leprot, Letm1, Letm2, Letmd1, Lfng, Lgals1, Lgals2, Lgals3, Lgals3bp,
Lgals4, Lgals8, Lgals9, Lgalsl, Lgmn, Lgr6, Lhb, Lhcgr, Lhfpl2, Lhfpl5, Lhpp, Lhx1, Lhx2, Lhx3, Lhx4, Lhx5, Lhx6, Lhx9, Lias, Liat1, Lif, Lifr, Lig1, Lig3, Lig4,
Lima1, Limd1, Limd2, Lime1, Limk1, Limk2, Lims1, Lin37, Lin52, Lin54, Lin7a, Lin7b, Lin7c, Lin9, Lingo2, Lins1, Lipa, Lipe, Lipt1, Lipt2, Litaf, Lix1l, Llgl1, Llgl2, Llph,
Lman1, Lman2l, Lmbr1, Lmbr1l, Lmbrd1, Lmbrd2, Lmf1, Lmf2, Lmln, Lmna, Lmnb1, Lmnb2, Lmo2, Lmo4, Lmo7, Lmod1, Lmtk2, Lmtk3, Lnpep, Lnpk, Lnx2, Lonp1, Lonp2, Lonrf2, Lonrf3,
Lox, Loxl1, Loxl3, Lpar1, Lpar2, Lpar5, Lpcat1, Lpcat2, Lpcat3, Lpcat4, Lpgat1, Lpin1, Lpin2, Lpl, Lpp, Lpxn, Lrba, Lrch1, Lrch3, Lrch4, Lrfn2, Lrfn4, Lrfn5, Lrguk, Lrif1,
Lrig1, Lrig2, Lrmda, Lrp1, Lrp10, Lrp11, Lrp12, Lrp3, Lrp5, Lrp6, Lrp8, Lrpap1, Lrpprc, Lrr1, Lrrc1, Lrrc14, Lrrc14b, Lrrc20, Lrrc24, Lrrc27, Lrrc28, Lrrc36, Lrrc4, Lrrc40, Lrrc41,
Lrrc42, Lrrc43, Lrrc45, Lrrc46, Lrrc47, Lrrc49, Lrrc4b, Lrrc4c, Lrrc51, Lrrc56, Lrrc57, Lrrc58, Lrrc59, Lrrc61, Lrrc7, Lrrc71, Lrrc73, Lrrc75a, Lrrc8a, Lrrc8b, Lrrc8c, Lrrc8d, Lrrcc1, Lrrd1, Lrrfip1,
Lrrfip2, Lrriq3, Lrrk1, Lrrk2, Lrrtm1, Lrrtm3, Lrsam1, Lrtm1, Lrtm2, Lrwd1, Lsg1, Lsm1, Lsm10, Lsm11, Lsm12, Lsm14a, Lsm14b, Lsm2, Lsm3, Lsm4, Lsm5, Lsm6, Lsm7, Lsm8, Lsp1,
Lsr, Lss, Lst1, Lta4h, Ltb, Ltbp1, Ltbp2, Ltbp4, Ltbr, Ltn1, LTO1, Ltv1, Luc7l, Luc7l2, Luc7l3, Lurap1, Luzp1, Lxn, Ly6a, Ly6d, Ly6g6c, Ly6g6d, Ly6g6e, Ly75, Lyar,
Lyl1, Lyn, Lypd1, Lypla1, Lypla2, Lyplal1, Lyrm1, Lyrm2, Lyrm4, Lyrm7, Lyrm9, Lyset, Lysmd1, Lysmd3, Lysmd4, Lyzl4, Lzic, Lztfl1, Lztr1, Lzts1, Lzts2, Lzts3, M6pr, Macf1, Macir,
Maco1, Macrod1, Macrod2, Macroh2a1, Mad1l1, Mad2l1, Mad2l1bp, Mad2l2, Madd, Maea, Maf, Maf1, Mafa, Maff, Mafg, Mafk, Mag, Mageb3, Maged1, Maged2, Mageh1, Magi3, Magoh, Magohb, Magt1,
Maip1, Mak16, Mal2, Mall, Malsu1, Malt1, Mamdc4, Maml1, Maml2, Maml3, Mamstr, Man1a, Man1a2, Man1b1, Man1c1, Man2a1, Man2a2, Man2b1, Man2b2, Man2c1, Manba, Manbal, Manea, Maneal, Manf,
Mansc1, Maoa, Maob, Map10, Map1a, Map1lc3a, Map1lc3b, Map1s, Map2, Map2k1, Map2k2, Map2k3, Map2k4, Map2k5, Map2k7, Map3k1, Map3k10, Map3k11, Map3k12, Map3k14, Map3k2, Map3k20, Map3k3, Map3k4, Map3k5,
Map3k6, Map3k7, Map3k8, Map4, Map4k1, Map4k2, Map4k3, Map4k4, Map4k5, Map6, Map7, Map7d1, Map9, Mapda, Mapk1, Mapk12, Mapk14, Mapk1ip1, Mapk1ip1l, Mapk3, Mapk4, Mapk6, Mapk7, Mapk8, Mapk8ip2,
Mapk8ip3, Mapk9, Mapkap1, Mapkapk2, Mapkapk3, Mapkapk5, Mapkbp1, Mapre1, Mapre2, Mapre3, Mapt, Marchf1, Marchf10, Marchf11, Marchf2, Marchf3, Marchf4, Marchf5, Marchf6, Marchf7, Marchf8, Marcksl1, Marf1, Mark2, Mark3,
Mark4, Mars1, Mars2, Marveld2, Mas1, Maskbp3, Mast1, Mast2, Mast3, Mast4, Mastl, Mat2a, Mat2b, Matcap1, Matk, Matn1, Matn2, Matn4, Matr3, Mau2, Mavs, Max, Mbd2, Mbd3, Mbd4,
Mbd5, Mbd6, Mbip, Mblac2, Mbnl1, Mbnl2, Mbnl3, Mboat1, Mboat7, Mbp, Mbtd1, Mbtps1, Mbtps2, Mc5r, Mcam, Mcat, Mcc, Mccc1, Mccc2, Mcee, Mcf2l, Mcfd2, Mcidas, Mcl1, Mcm10,
Mcm2, Mcm3, Mcm3ap, Mcm4, Mcm6, Mcm7, Mcm8, Mcmbp, Mcoln1, Mcph1, Mcrip1, Mcrs1, Mctp1, Mctp2, Mcts1, Mcts2, Mcu, Mcub, Mcur1, Mdc1, Mdfi, Mdfic, Mdga1, Mdga2, Mdh1,
Mdh1b, Mdh2, Mdk, Mdm2, Mdm4, Mdn1, Mdp1, Me2, Mea1, Meaf6, Meak7, Mecom, Mecp2, Mecr, Med1, Med10, Med11, Med12, Med12l, Med13, Med13l, Med14, Med15, Med16, Med17,
Med18, Med19, Med20, Med21, Med22, Med24, Med25, Med26, Med27, Med28, Med29, Med30, Med31, Med4, Med6, Med7, Med8, Med9, Medag, Mef2a, Mef2c, Mef2d, Megf10, Megf6, Megf8,
Megf9, Mei1, Mei4, Meig1, Meiob, Meioc, Meiosin, Meis1, Meis2, Meis3, Melk, Meltf, Memo1, Men1, Mepce, Mertk, Mesd, Mest, Met, Metap1, Metap1d, Metap2, Metrn, Metrnl, Mettl1,
Mettl13, Mettl14, Mettl15, Mettl16, Mettl17, Mettl18, Mettl2, Mettl21a, Mettl21c, Mettl21e, Mettl22, Mettl23, Mettl24, Mettl25, Mettl25b, Mettl26, Mettl27, Mettl28, Mettl3, Mettl4, Mettl5, Mettl6, Mettl8, Mettl9, Mex3a,
Mex3b, Mex3c, Mex3d, Mfap1a, Mfap1b, Mfap2, Mfap3, Mfap3l, Mff, Mfge8, Mfhas1, Mfn1, Mfn2, Mfng, Mfrp, Mfsd1, Mfsd11, Mfsd12, Mfsd2a, Mfsd2b, Mfsd6l, Mfsd8, Mga, Mgarp, Mgat1,
Mgat2, Mgat3, Mgat4a, Mgat4b, Mgat4d, Mgat5, Mgat5b, Mgme1, Mgmt, Mgp, Mgrn1, Mgst3, Mia2, Mia3, Mib1, Mib2, Mical1, Mical2, Micall1, Micall2, Micos10, Micos13, Micu1, Micu2, Mid1ip1,
Mideas, Midn, Mief1, Mief2, Mien1, Mier1, Mier2, Mier3, Mif, Mif4gd, Miga1, Miga2, Milr1, Mims1, Mims2, Mindy1, Mindy2, Mindy3, Mindy4, Mink1, Minpp1, Mios, Mipep, Mipol1, Mis12,
Mis18a, Mis18bp1, Misp3, Mitd1, Mitf, Mix23, Mixl1, Mki67, Mkks, Mkln1, Mknk1, Mknk2, Mkrn1, Mkrn2, Mkrn3, Mks1, Mlec, Mlf1, Mlf2, Mlh1, Mlip, Mlkl, Mllt1, Mllt10, Mllt11,
Mllt3, Mllt6, Mlph, Mlst8, Mlx, Mlxip, Mlxipl, Mlycd, Mmaa, Mmab, Mmachc, Mmadhc, Mmd, Mmd2, Mme, Mmel1, Mmgt1, Mmgt2, Mmp11, Mmp14, Mmp16, Mmp17, Mmp2, Mmp24, Mmp27,
Mmp28, Mmp3, Mmp9, Mmrn1, Mms19, Mms22l, Mmut, Mn1, Mnat1, Mnd1, Mnmip1, Mns1, Mnt, Moap1, Mob1a, Mob1b, Mob2, Mob3a, Mob3b, Mob3c, Mob4, Mocs1, Mocs2, Mocs3, Mogat1,
Mogs, Mok, Mon1a, Mon1b, Mon2, Morc2a, Morc3, Morf4l1, Morf4l2, Morn1, Morn2, Morn4, Morn5, Mosmo, Mospd1, Mospd2, Mospd3, Mov10, Mov10l1, Moxd1, Mpc1, Mpc2, Mpdu1, Mpg, Mphosph10
